acidic amino acid transport
Rattus norvegicus, Gene Ontology annotations

The directed movement of acidic amino acids, amino acids with a pH below 7, into, out of or within a cell, or between cells, by means of some agent such as a transporter or pore.

Identifier: GO:0015800
Parent terms: is a amino acid transport
Child terms with annotated genes: glutamate secretion (16); aspartate transmembrane transport (22); L-glutamate import (34); gamma-aminobutyric acid import (6)
Aspect: biological process
Evidence codes: IEA electronic annotation

Genes annotated directly (1):
- Slc38a2 (solute carrier family 38, member 2): involved in, IEA

Further genes annotated to more specific terms (63):
- Apba1 (amyloid beta precursor protein binding family A member 1)
- Arl6ip5 (ARF like GTPase 6 interacting protein 5)
- Bdnf (brain-derived neurotrophic factor)
- Best1 (bestrophin 1)
- Cln8 (CLN8, transmembrane ER and ERGIC protein)
- Epm2a (EPM2A glucan phosphatase, laforin)
- Gfap (glial fibrillary acidic protein)
- Gipc1 (GIPC PDZ domain containing family, member 1)
- Gja1 (gap junction protein, alpha 1)
- Gnat2 (G protein subunit alpha transducin 2)
- Grik1 (glutamate ionotropic receptor kainate type subunit 1)
- Grm1 (glutamate metabotropic receptor 1)
- Grm2 (glutamate metabotropic receptor 2)
- Kcnj10 (potassium inwardly-rectifying channel, subfamily J, member 10)
- Kcnj8 (potassium inwardly-rectifying channel, subfamily J, member 8)
- Kcnk1 (potassium two pore domain channel subfamily K member 1)
- Kcnk2 (potassium two pore domain channel subfamily K member 2)
- Lrrc15 (leucine rich repeat containing 15)
- Lrrc8a (leucine rich repeat containing 8 VRAC subunit A)
- Lrrc8b (leucine rich repeat containing 8 VRAC subunit B)
- Lrrc8c (leucine rich repeat containing 8 VRAC subunit C)
- Lrrc8d (leucine rich repeat containing 8 VRAC subunit D)
- Lrrc8e (leucine rich repeat containing 8 VRAC subunit E)
- Myo6 (myosin VI)
- Nf1 (neurofibromin 1)
- Nherf1 (NHERF family PDZ scaffold protein 1)
- Ntrk2 (neurotrophic receptor tyrosine kinase 2)
- Ntsr1 (neurotensin receptor 1)
- Pak1 (p21 (RAC1) activated kinase 1)
- Pianp (PILR alpha associated neural protein)
- Prkcd (protein kinase C, delta)
- Psen1 (presenilin 1)
- Rgs19 (regulator of G-protein signaling 19)
- Slc13a3 (solute carrier family 13 member 3)
- Slc17a6 (solute carrier family 17 member 6)
- Slc17a7 (solute carrier family 17 member 7)
- Slc17a8 (solute carrier family 17 member 8)
- Slc1a1 (solute carrier family 1 member 1)
- Slc1a2 (solute carrier family 1 member 2)
- Slc1a3 (solute carrier family 1 member 3)
- Slc1a4 (solute carrier family 1 member 4)
- Slc1a5 (solute carrier family 1 member 5)
- Slc1a6 (solute carrier family 1 member 6)
- Slc1a7 (solute carrier family 1 member 7)
- Slc25a12 (solute carrier family 25 member 12)
- Slc25a13 (solute carrier family 25 member 13)
- Slc25a18 (solute carrier family 25 member 18)
- Slc25a22 (solute carrier family 25 member 22)
- Slc32a1 (solute carrier family 32 member 1)
- Slc38a6 (solute carrier family 38, member 6)
- Slc3a1 (solute carrier family 3 member 1)
- Slc6a1 (solute carrier family 6 member 1)
- Slc6a13 (solute carrier family 6 member 13)
- Slc6a6 (solute carrier family 6 member 6)
- Slc7a11 (solute carrier family 7 member 11)
- Slc7a13 (solute carrier family 7 member 13)
- Slc7a14 (solute carrier family 7, member 14)
- Trpv1 (transient receptor potential cation channel, subfamily V, member 1)
- Ttyh1 (tweety family member 1)
- Ttyh2 (tweety family member 2)
- Ttyh3 (tweety family member 3)
- Ucp2 (uncoupling protein 2)
- Vps54 (VPS54 subunit of GARP complex)
